Organism: Mus musculus
Source: RegNetwork

Targets (2):
Max, Sin3b

Regulator: Mxd1 (MAX dimerization protein 1)
